Organism: Mus musculus
Source: Gene Ontology annotations (part 2 of 7)
Aspect: cellular component
Further genes annotated only to more specific terms: 5237
Evidence codes: EXP inferred from experiment; HDA high-throughput direct assay; IBA biological aspect of ancestor; IC inferred by curator; IDA direct assay; IEA electronic annotation; IGI genetic interaction; IMP mutant phenotype; IPI physical interaction; ISA sequence alignment; ISO sequence orthology; ISS sequence or structural similarity; NAS non-traceable author statement; TAS traceable author statement

Genes annotated directly, continued:
- Nf2 (neurofibromin 2): is active in, ISO | located in, IDA PMID:15133494; IDA (part of motor neuron; part of spinal cord ventral horn) PMID:8547603; IDA (part of Purkinje cell; part of cerebellum) PMID:8547603; IDA (part of myelinating Schwann cell) PMID:8547603; 2 more
- Bex1: is active in, IBA | located in, IDA PMID:12911636; ISO; IEA
- Grb2: is active in, IBA; ISO | located in, IDA (part of early embryonic cell (metazoa); part of embryo) PMID:15736129; ISS; IEA; ISO
- Crtc3: is active in, IBA | located in, IDA PMID:21164481; IDA (part of skeletal muscle) PMID:24674967; IDA (part of bone marrow macrophage) PMID:24768298; IDA PMID:30611118; 2 more
- Camsap2: located in, EXP PMID:32482850; IEA
- Znrf4: is active in, IBA | located in, IDA PMID:10191088; IEA
- Inpp5j: located in, IEA; ISO PMID:12536145
- Flnb: located in, ISA PMID:12393796
- Becn1 (beclin 1, autophagy related): is active in, IDA PMID:22498477; ISO | located in, EXP PMID:12372286; IDA PMID:17589504; IEA; ISO
- Rpl38: located in, IDA PMID:36517592; NAS PMID:36517592; IEA; ISO
- Arf5: is active in, IBA | located in, IDA PMID:8947846
- Gnpda1 (glucosamine-6-phosphate deaminase 1): is active in, IBA | located in, IDA PMID:10481053; IEA
- Polb: located in, ISS; IEA; ISO; ISO PMID:15725623
- Ahctf1: located in, IDA PMID:11952839; IEA
- Erap1 (endoplasmic reticulum aminopeptidase 1): located in, IDA PMID:11964289; IEA
- Crb2: located in, IDA PMID:26404741
- Apc: located in, IDA (part of colon epithelial cell) PMID:28057765; IDA PMID:8670282; ISS; IEA; 1 more
- Tjp1: located in, IDA (part of metanephros) PMID:16427635; ISO
- Hes1: located in, IDA (part of colon) PMID:15645444
- Dusp18: is active in, IBA | located in, ISS; IEA; ISO; ISS PMID:18385140
- Aox3: located in, EXP PMID:11562361; IEA; ISO
- Kpna2: is active in, ISO | located in, IEA; ISS; ISO
- Cdkn2a: located in, IDA PMID:12154087; ISO; IEA
- Meox1: located in, IDA PMID:22206000; IEA
- S100a11: is active in, IBA | located in, IDA PMID:14579419; IEA; ISO
- Wnt2: located in, IEA; ISO; ISO PMID:23610556
- Rpl27: located in, IDA PMID:36517592; NAS PMID:36517592; IEA
- Dnd1: is active in, IBA | located in, IDA PMID:18509452; ISS; IEA; ISO
- Prlh: located in, IEA; ISO PMID:19033670
- Nampt: located in, IDA PMID:15381699; IEA
- Scaper: located in, IDA (part of retina) PMID:28794130; IDA (part of spermatozoon; part of sperm head) PMID:32510560
- Lipe: located in, ISS PMID:17026959
- Rps24: located in, NAS PMID:25901680; EXP PMID:36517592; IEA; ISO
- Cavin1: is active in, IBA | located in, IEA; ISO; ISS PMID:17026959
- Bmf: located in, IDA PMID:11546872
- Ralgapa1: located in, IDA PMID:12200424; IEA
- Trim26: is active in, IBA; IEA; ISO | located in, IDA PMID:11331580; ISS; IEA; ISO
- Mical2: located in, IDA PMID:18241670; IEA
- Cnot6l: located in, IDA PMID:17452450; ISS; IEA; ISO
- Camsap3: located in, IDA PMID:32482850; ISS; IEA; ISO
- Rfpl4: is active in, IBA | located in, IDA (part of oocyte) PMID:12525704; IEA; ISO
- Dapk2: is active in, IBA | located in, IEA; ISO; ISS PMID:10376525
- Rab28 (RAB28, member RAS oncogene family): located in, EXP PMID:30228185; IEA; ISO
- Gyg1 (glycogenin 1): is active in, ISS; IBA | located in, ISS; IEA
- Dusp29: is active in, IBA | located in, IDA PMID:30201684; IDA PMID:32639872; IEA; ISO
- Nedd4l: is active in, IBA | located in, EXP PMID:12050153; IEA; ISO
- Rgs14: is active in, IBA | located in, IDA PMID:10926822; IDA PMID:15520006; IDA PMID:15525537; IEA; 1 more
- Afp: located in, IDA PMID:8607965
- Rgcc (regulator of cell cycle): is active in, IBA | located in, IEA; ISO; ISO PMID:11687586
- Diablo: located in, IDA (part of fibroblast; part of embryo) PMID:15882989; IDA PMID:16085184
- Smad3 (SMAD family member 3): located in, IDA PMID:11160896; EXP PMID:15356634; IDA PMID:21145499; EXP PMID:22781750; 2 more
- Kdm3a: located in, IDA (part of spermatid; part of seminiferous tubule) PMID:17943087; IDA (part of Sertoli cell; part of seminiferous tubule) PMID:17943087; IEA
- Zbtb20: located in, IDA (part of hepatocyte) PMID:28327662
- Otx2: located in, IDA (part of retina) PMID:10891582
- Tafa5 (TAFA chemokine like family member 5): located in, IDA (part of glial cell; part of corpus callosum) PMID:31543758; IDA (part of neuron; part of cerebellar cortex) PMID:31543758
- Svbp: located in, EXP PMID:20736312; IEA
- Ankrd6: located in, IDA PMID:19591803
- Ireb2: located in, IDA PMID:8262972; IEA
- Nphp1: located in, IEA | part of, IDA PMID:21565611
- Rps5: located in, NAS PMID:25901680; EXP PMID:36517592; IEA; ISO
- Elp3: is active in, IBA | located in, EXP PMID:19185337; ISS; IEA; ISO
- Snrpb: is active in, IBA | located in, IDA PMID:15369763
- Irf5: located in, IDA PMID:15665823; EXP PMID:18824541; IDA PMID:25326420; IEA; 1 more
- Cnksr3: located in, EXP PMID:22851176; IEA; ISO
- Pomp: is active in, IBA | located in, IDA PMID:23429752
- Foxk1: located in, EXP PMID:25402684; EXP PMID:29861159; IEA; ISO
- Pou4f2: located in, IDA PMID:17668438; IEA
- Ywhag (tyrosine 3-monooxygenase/tryptophan 5-monooxygenase activation protein, gamma polypeptide): is active in, IBA | located in, IDA PMID:29678907
- Vps54: is active in, IDA PMID:19013502 | located in, IEA
- Otud7b: is active in, IBA | located in, IDA PMID:12682062; ISS; IEA; ISO
- Mirlet7a-2: located in, IDA PMID:18604195
- Vegfa: located in, IDA PMID:12975317; IDA (part of bone marrow cell) PMID:22886301; ISS; IEA; 1 more
- Tfip11: located in, IEA; ISA PMID:12533513
- Plaa: is active in, IBA | located in, IDA PMID:28413018; ISS; IEA; ISO
- Numbl: is active in, IBA | located in, IDA PMID:10551880; IDA (part of sensory neuron) PMID:15598981; IDA PMID:9169836; IEA
- Zap70: is active in, IEA; ISO | located in, IDA PMID:17028588; IEA
- Dpf2: located in, IDA PMID:9680388; ISS; IEA; ISO
- Trim56: located in, IDA PMID:21074459; IEA; ISO
- Mkrn2: located in, IDA PMID:28378844; IEA
- Ilf3: located in, IDA PMID:21123651; IEA; ISO
- Pls3: is active in, IBA | located in, IDA PMID:7655078; IEA
- Mospd1: located in, IDA PMID:21792907
- Tcp11l2: part of, ISS
- Ptpn6: is active in, IDA (part of keratinocyte) PMID:27830702; IBA; ISO | located in, TAS PMID:8943354; IEA; ISO
- Tex19.1: is active in, IBA | located in, IDA (part of male germ cell; part of embryo) PMID:18802469; IDA (part of spermatocyte) PMID:18802469; IDA (part of spermatogonium) PMID:18802469; IDA (part of embryonic stem cell) PMID:18802469; 2 more
- Cchcr1: located in, IDA PMID:16141233; IEA
- Lyn: located in, IDA PMID:10713104; IEA
- Dhfr: located in, IDA PMID:25980602; IEA; ISO
- Raf1: is active in, IBA | located in, ISS; IEA; ISO; ISO PMID:17724343
- Mmp14: colocalizes with, IEA; ISO | located in, ISS; IEA
- Krt28 (keratin 28): located in, EXP PMID:14996088; IEA
- Cimap1a: located in, EXP PMID:11870087; IEA
- Crabp2: located in, IDA PMID:16723356; ISO; IEA
- Grb7: located in, EXP PMID:18273060; IEA; ISO
- Hsph1: located in, EXP PMID:10865058; IDA PMID:17643418; IEA; ISO | is active in, IDA PMID:25088258
- Chct1: located in, EXP PMID:33566224; IEA
- Ikzf3: located in, IDA PMID:9155026; IEA; ISO
- Sry (sex determining region of Chr Y): located in, EXP PMID:11535586; EXP PMID:15469996; EXP PMID:19349578; IEA; 1 more
- Tut4: located in, IDA PMID:16643855; EXP PMID:19703396; ISS; IEA; 1 more
- Psma6: is active in, IEA; ISO | located in, IDA PMID:10852819; EXP PMID:22078707; IEA; ISO
- Prkcg: located in, IDA (part of 2-cell stage embryo) PMID:10882525; IDA (part of 4-8 cell stage embryo) PMID:10882525; IDA (part of Purkinje cell; part of cerebellum) PMID:11549583; IDA PMID:14613966; 2 more
- Denr: is active in, ISS; IBA; IEA; ISO | located in, ISS; IEA
- Hgs: located in, IDA PMID:7565774; IEA; ISO
- Fam20c: located in, IDA (part of ameloblast; part of odontoblast) PMID:21549343
- Clock: located in, IDA PMID:12897057; EXP PMID:16980631; IDA PMID:20861012; IDA PMID:22208286; 1 more
- Eef1a2: located in, IDA (part of CNS neuron (sensu Vertebrata)) PMID:15013623; IEA; ISO
- Gas2l1: is active in, IBA | located in, IDA PMID:12584248; IDA (part of germ cell; part of spermatocyte) PMID:12584248; ISO
- Stra8: located in, IDA (part of male gonocyte; part of testis) PMID:18032419; EXP PMID:19805549; IDA PMID:32032549; IDA PMID:8896602; 1 more
- Gpcpd1: is active in, IBA | located in, IDA PMID:20576599; IEA
- Tars1: is active in, IBA | located in, IDA PMID:29579307; IEA
- Parp14: is active in, IBA | located in, EXP PMID:16537510; IDA PMID:23473667; IEA; ISO
- Aldoa: located in, IDA (part of erythrocyte) PMID:18698006; ISO
- Stat6: is active in, IBA | located in, IDA PMID:12093868; IDA PMID:12634107; IEA
- Sirt1: located in, IDA PMID:17197703; IDA PMID:17521387; EXP PMID:17901049; IDA PMID:19470756; 3 more
- Casp7: is active in, ISS; IBA; IEA; ISO | located in, ISO
- Ppp2r5e: located in, TAS PMID:10781942; IEA
- Sftpd (surfactant associated protein D): located in, IDA (part of left lung epithelium) PMID:21408140; IDA (part of right lung epithelium) PMID:21408140; IEA
- Dnmbp: is active in, IBA | located in, EXP PMID:14506234; IEA; ISO
- Crb1: located in, EXP PMID:14684155; IEA
- Yrdc: is active in, ISS; IBA; IEA; ISO | located in, ISS; IEA
- Celsr2: located in, IDA PMID:16484285
- Fgf13: is active in, IBA | located in, EXP PMID:10644718; IDA (part of regular ventricular cardiac myocyte) PMID:21817159; EXP PMID:22726441; IDA PMID:22726441; 5 more
- Zmynd19: is active in, IBA | located in, IDA PMID:15950311; IEA
- Dcaf1: located in, EXP PMID:24357321; IEA; ISO
- Rpl28: located in, IDA PMID:36517592; NAS PMID:36517592; IEA; ISO
- Epm2a: is active in, IBA | located in, IDA PMID:17908927; ISS; IEA; ISO
- Lgals9: located in, IDA (part of decidua basalis; part of natural killer cell; part of placenta intervillous maternal lacunae; part of endothelial cell) PMID:23242525; IEA; ISO
- Cerkl: is active in, IBA | located in, IDA (part of photoreceptor cell) PMID:21151604; ISO
- Smap1: is active in, IBA | located in, IDA PMID:15659652; IEA
- S100b: is active in, IBA | located in, NAS PMID:11891290; IDA PMID:24582971; IDA PMID:25433207; ISS; 2 more
- Prpf19: is active in, IBA | located in, EXP PMID:16352598; IDA PMID:16352598; ISO; ISS; 1 more
- Chia1: located in, IDA PMID:18824549; IEA
- Gtf2a1l: located in, IDA PMID:15927180
- Pacsin3: is active in, IBA | located in, IDA PMID:11082044; IEA
- Glcci1: is active in, IBA | located in, IDA PMID:12557054
- Arl6ip5: located in, EXP PMID:12438930; IEA; ISO
- Sarm1 (sterile alpha and HEAT/Armadillo motif containing 1): located in, IDA (part of neuron; part of brain) PMID:17724133; IDA PMID:17724133; IEA; ISO
- Trim30a: is active in, IBA | located in, IDA PMID:11331580; IDA PMID:18345001; IEA; ISO
- Spaca9: located in, IDA PMID:24256100; IEA; ISO
- Srrt: located in, IDA PMID:19632182; IEA
- Pkd1: located in, IMP PMID:16311606
- Casp14: is active in, IBA | located in, EXP PMID:11175259; IEA; ISO | part of, IEA
- Txnrd3: is active in, IBA | located in, EXP PMID:11259642; EXP PMID:15901730; IEA
- Slc30a6: located in, IDA PMID:17101726
- Smyd2: located in, IDA PMID:16805913; IEA; ISO
- Sprr2d: located in, IDA PMID:19301398; IEA; ISO
- Ang: is active in, ISS; ISO
- Arf4: is active in, IBA | located in, IDA PMID:8947846
- Cep112: located in, EXP PMID:39349455; IEA; ISO
- Cit: located in, IDA PMID:12781320; EXP PMID:9792683; IEA
- Mcm3: located in, IDA (part of tail central nervous system) PMID:18590716
- Sptbn1: located in, EXP PMID:9927192; IEA; ISO
- Cdca5: located in, IDA (existence overlaps mitotic anaphase; existence overlaps mitotic metaphase) PMID:15837422; IDA PMID:21111234; IEA
- Rpl32: located in, IDA PMID:36517592; NAS PMID:36517592; IEA; ISO
- Naa35: located in, IDA PMID:16484612; IEA; ISO
- Mrtfa: located in, IDA PMID:12732141; IDA PMID:15798203; IDA PMID:17588931; EXP PMID:19008859; 5 more
- Mta1: located in, EXP PMID:15077195; IDA PMID:15978591; EXP PMID:20682799; IDA PMID:24970816; 2 more
- Acss2: is active in, IBA | located in, IDA PMID:11150295; IDA PMID:28562591; IEA
- Csrp3: is active in, IBA | located in, EXP PMID:18258855; ISO; IEA
- Map2k1: located in, EXP PMID:10409742; IEA; ISO
- Qtman: is active in, ISS; IBA; ISO | located in, ISS; IEA
- Gins1: located in, IDA PMID:16338220; IEA; ISO
- Aco1: located in, IDA PMID:8262972; IEA; ISO
- Nufip2: located in, EXP PMID:12837692; ISS; IEA; ISO
- Medag: is active in, IBA | located in, IDA PMID:22510272; IEA; ISO
- Ncf1: is active in, IBA | located in, IDA (part of glial cell) PMID:11156938; IDA PMID:15850784; IDA PMID:26021615; IEA
- Eif5a: located in, IDA PMID:12894223; IDA PMID:17707773; IEA; ISO
- Akirin2: located in, IDA PMID:30801883; IEA
- Taf8: located in, EXP PMID:11076765; IEA; ISO
- Aifm1: located in, IDA (part of T cell) PMID:14707049; EXP PMID:21467298; IEA; ISO
- Rpl39l: located in, IDA PMID:36517592; IEA
- Nxf3: located in, IDA PMID:15820316; IEA; ISO
- Ptgs2: is active in, IBA | located in, IDA (part of epidermal cell; part of ductus deferens) PMID:12021206; IMP PMID:21716255; ISO; IEA
- Srf: located in, IDA (part of extraembryonic component) PMID:17576768
- Tet3: located in, IDA PMID:21892189; IEA
- Klhl2: is active in, IBA | located in, IDA PMID:21549840
- Plch2: located in, EXP PMID:15899900; IEA
- Khk: is active in, IBA | located in, IDA (part of liver) PMID:19365088; IDA (part of renal proximal tubule) PMID:19365088; IDA (part of islets of Langerhans) PMID:19365088; IDA (part of liver) PMID:20841500; 2 more
- Capg: located in, EXP PMID:8293478; IEA; ISO
- Dok3: located in, IDA PMID:10567556; IEA
- Phlda2: located in, TAS PMID:12032310; IEA
- Celf4: is active in, IBA | located in, IDA (part of amacrine cell; part of retina) PMID:23932931; IDA (part of retinal bipolar neuron; part of retina) PMID:23932931; IEA
- A1cf: located in, IDA (part of liver) PMID:20541607; ISS; IEA; ISO
- Fbxo38: is active in, IBA | located in, IDA PMID:16990251; ISO; IEA
- Mapk1: is active in, IBA; ISO | located in, IDA PMID:11726647; IDA PMID:12223545; IDA PMID:12925581; IDA PMID:20554783; 2 more
- Pabpc1: located in, IDA PMID:18625844; ISS; IEA; ISO
- Qtrt2 (queuine tRNA-ribosyltransferase accessory subunit 2): located in, IDA PMID:19414587; IEA
- T: located in, IDA (part of endodermal cell; part of extraembryonic endoderm) PMID:16835439
- Sbsn: located in, IDA PMID:12228223
- Mbd4: located in, IDA PMID:17546630
- Mpi: located in, EXP PMID:12122025; IEA
- Pithd1: is active in, IBA | located in, IDA (part of spermatid) PMID:31915251; ISS; IEA; ISO
- Rimklb: is active in, IBA | located in, IDA PMID:20643647; IEA
- Itpr2 (inositol 1,4,5-triphosphate receptor 2): located in, IDA PMID:9858485
- Mir539 (microRNA 539): located in, IDA PMID:24710105
- Eif2ak4: is active in, IBA | located in, IDA PMID:23447528; IEA
- Ddx60: is active in, IBA | located in, IDA PMID:21791617; ISS; ISO
- Vash1: is active in, IBA | located in, IEA; ISS; ISO; ISO PMID:15467828; 1 more
- Ythdf3: is active in, IBA | located in, IDA PMID:32943573; IEA; ISO
- Eeig1: located in, IDA PMID:23478294; IDA PMID:32741026; IEA
- Pantr2: located in, IDA PMID:24381249
- Schip1: located in, ISO; ISO PMID:10669747
- Trappc2l: located in, NAS PMID:27066478; IEA
- Entr1 (endosome associated trafficking regulator 1): located in, EXP PMID:16332174; IEA
- Plin2: located in, IDA (part of trophoblast cell; part of extraembryonic component) PMID:16581799
- Nfe2l2: located in, IPI with Keap1 PMID:14517290; IDA PMID:14978030; IDA PMID:15367669; IDA PMID:17903176; 5 more
- Dicer1 (dicer 1, ribonuclease type III): is active in, IBA | located in, IDA PMID:24209619; ISS; IEA
- Myo18a: is active in, IBA | located in, EXP PMID:12761286; IEA; ISO
- Paf1 (Paf1, RNA polymerase II complex component): located in, ISO | part of, IEA
- Eno2: located in, IDA PMID:9758704; IEA
- Reln: located in, IDA (part of Cajal-Retzius cell; part of cerebral cortex) PMID:15525772; IDA PMID:19409883
- Ada: located in, IDA PMID:11940672; IDA PMID:7691243; IEA
- Casc3: located in, IDA PMID:12843282; IEA; ISO
- Blm (Bloom syndrome, RecQ like helicase): is active in, IBA | located in, IDA (part of animal zygote) PMID:17982445
- Tub: located in, IEA; ISO PMID:28154160
- Prkd1: located in, IDA (part of 2-cell stage embryo) PMID:10882525; ISS; IEA; ISO
- Gzf1: located in, EXP PMID:14522971; EXP PMID:28475863; IEA; ISO
- Specc1l: located in, IDA PMID:26787558
- Cxxc4: located in, IDA PMID:11113207; ISS; IEA; ISO
- Arl1: is active in, IBA | located in, IDA PMID:10980193; IEA
- Ndrg2: is active in, IBA | located in, IDA PMID:16520977; IEA
- Spata33: is active in, IBA | located in, IDA (part of spermatocyte) PMID:23844118; IDA (part of spermatogonium) PMID:23844118; IDA PMID:33087875; IEA
- Tdrd9: is active in, IBA | located in, EXP PMID:20011505; EXP PMID:20059948; EXP PMID:28633017; IEA; 1 more
- Traf7 (TNF receptor-associated factor 7): is active in, ISO | located in, EXP PMID:16162816; IEA; ISO
- Nfkb1: located in, EXP PMID:1339305; IDA PMID:20060382; EXP PMID:8183915; EXP PMID:9865694; 3 more
- Dab1: is active in, IDA PMID:9338785; IBA | located in, IEA
- Jrk: located in, IDA PMID:11756500
- Krt14: located in, EXP PMID:17227889; ISS; IEA; ISO
- Vhl: located in, IDA PMID:16129783; ISS; IEA; ISO
- Cux1: located in, IDA PMID:20473291
- Zbed6: located in, IDA PMID:24043816; IDA PMID:26750727; IDA PMID:32557799; IEA; 1 more
- Dtd1: is active in, IBA | located in, IEA; ISS
- Pkia: is active in, IBA | located in, IDA PMID:7836431
- Hmga1: is active in, IDA PMID:15893306
- Mmp2: located in, IDA PMID:22509276; IEA
- Dync2li1: located in, EXP PMID:12802074; ISS; IEA; ISO
- Mtmr7: is active in, IBA | located in, EXP PMID:12890864; IEA; ISO
- Cct4: located in, EXP PMID:23807208; IEA; ISO
- Errfi1: located in, IDA PMID:16648858; IEA
- Has2: part of, IDA PMID:24057227
- Pls1: is active in, IBA | located in, IDA PMID:7655078; IEA
- Limk2: is active in, IBA | located in, IDA PMID:16399995; ISS; IEA
- Krt5: located in, IDA PMID:12657653; IDA PMID:29518391; IEA; ISO
- Dbnl: located in, IDA PMID:10637315; IDA PMID:12913069; IEA; ISO
- Abcc9: is active in, IDA PMID:18434629
- Stk38l (serine/threonine kinase 38 like): located in, IDA PMID:15308672; IEA; ISO
- Ca8: located in, IDA PMID:12611586
- Septin14: located in, IDA PMID:20181826; IEA; ISO
- Stpg4: located in, IDA (part of primary oocyte; part of ovary) PMID:16571911; IDA (part of secondary oocyte; part of ovary) PMID:16571911; IEA
- Ccdc172: is active in, IBA | located in, IDA PMID:24394471; IEA
- Tfcp2l1: located in, IDA (part of duct epithelial cell; part of submandibular gland) PMID:17079272
- Rpl13a: located in, IDA PMID:36517592; NAS PMID:36517592; IEA; ISO
- Tomt: located in, IDA PMID:28504928; IEA
- Samd7: located in, IDA PMID:23565263; IEA
- Mapk8: is active in, IDA (part of hepatocyte) PMID:36812915; IBA | located in, IDA PMID:15030387; EXP PMID:16618812; IDA PMID:24127566; IDA PMID:29078390; 4 more
- E2f4: located in, TAS PMID:10983976; IEA; ISO
- Wasf1: located in, IDA (part of megakaryocyte) PMID:17664349
- Ankk1: is active in, IBA | located in, IDA PMID:27166167
- Cradd: is active in, IBA | located in, IDA PMID:22279524; IEA
- Cd247: located in, ISO; ISO PMID:11390434
- Nasp: located in, EXP PMID:10893414; IDA PMID:12509435; EXP PMID:16728391; IEA
- Eif2s1: located in, IDA PMID:12388085
- Tbx20: located in, IDA PMID:14550786
- Ido1: is active in, IBA | located in, IDA PMID:17671174; IDA (part of lymph node) PMID:19741271
- Helz: located in, EXP PMID:21765940; ISS; IEA; ISO
- Rbfox3: is active in, IBA | located in, IDA PMID:21747913; IEA; ISO
- Prickle2: is active in, IBA | located in, IDA (part of compacted morula) PMID:22333836; IDA (part of blastocyst) PMID:22333836; ISO
- Mapk8ip1: is active in, IBA | located in, IDA PMID:10712642; IEA; ISO
- Src: is active in, ISO | located in, IDA PMID:14699011; ISO; IEA
- Cpne6: located in, IDA PMID:21087455; EXP PMID:9886090; IEA
- Il17rb: located in, IDA PMID:10815801
- Drosha: located in, EXP PMID:29784949; IEA
- Zfp36l2: located in, IDA PMID:11796723; IDA PMID:22367205; IDA PMID:24733888; IEA; 1 more
- Rps23: located in, NAS PMID:25901680; EXP PMID:36517592; IEA
- Phb2: located in, EXP PMID:15140878; IEA; ISO
- Scp2: located in, EXP PMID:11003606; EXP PMID:26901662; IDA PMID:26901662; IEA; 1 more
- Dnah3: located in, IDA PMID:39503742; IEA; ISO
- Id4: located in, IDA (part of myelinating Schwann cell; part of sciatic nerve) PMID:9418957; IEA
- Patl2: located in, IDA PMID:20826699; IEA; ISO; ISO PMID:20826699
- Atp6v0a1: located in, IDA PMID:10722719
- Srebf2: located in, IDA PMID:16100574; IEA; ISO
- Sod1 (superoxide dismutase 1, soluble): located in, TAS PMID:11557311; ISO; ISS; IEA; 1 more
- Basp1: is active in, IBA | located in, IDA PMID:14701728; ISO; IEA
- Rps8 (ribosomal protein S8): located in, NAS PMID:25901680; EXP PMID:36517592; IEA; ISO
- Sox6: located in, EXP PMID:32442410; IEA
- Miox: located in, IDA PMID:10944187; IEA
- Pura: located in, IDA PMID:12972605
- Htr2b: located in, IDA PMID:17325130; IEA; ISO
- Trim27: is active in, IBA | located in, IDA PMID:11331580; ISS; IEA; ISO
- Cryaa: is active in, IBA | located in, IDA PMID:12584250; IDA PMID:9813033; ISS; IEA; 1 more
- Pip4k2a: located in, EXP PMID:20204506; IEA; ISO
- Eml6: located in, EXP PMID:35081682; IEA
- Mapre3: located in, IDA PMID:17310996
- Nmt2: located in, TAS PMID:9506952; ISS; IEA; ISO
- Xrn1: located in, IDA PMID:9049243; IEA
- Gpx1: located in, EXP PMID:10754271; EXP PMID:9126277; ISS; IEA; 1 more
- Wdfy2: located in, IDA PMID:18388859; IEA
- Pkn1: located in, IDA PMID:12783890; ISS; IEA; ISO
- Stk4 (serine/threonine kinase 4): is active in, IBA; ISO | located in, IDA PMID:11805089; IDA PMID:12384512; IDA (part of keratinocyte) PMID:18369314; IEA; 1 more
- Bex3 (brain expressed X-linked 3): is active in, IBA | located in, IEA; ISO PMID:15958283
- Ttll4 (tubulin tyrosine ligase-like family, member 4): located in, EXP PMID:26829768; IEA
- Ipo7 (importin 7): located in, IDA PMID:34995814; IDA PMID:35922041; IEA
- Slc30a7: located in, IDA PMID:17101726; IDA PMID:17720550; IEA; ISO
- Ifih1: is active in, IBA; IEA; ISO | located in, EXP PMID:12015121; IDA PMID:28031478; ISS; IEA; 1 more
- Vamp2 (vesicle-associated membrane protein 2): located in, IDA PMID:24356748
- Gja1: located in, IDA (part of lens epithelial cell) PMID:9620080; IEA; ISO
- Nob1: located in, ISA PMID:12588997
- Shroom2: located in, IDA PMID:17666436
- Pigt: located in, IDA PMID:16516892
- Pim1: is active in, IBA | located in, EXP PMID:1825810; IEA; ISO
- Fgd2: is active in, IBA | located in, IDA PMID:18838382; IEA
- Gabbr2: located in, IDA PMID:15013631
- Ppp2r3c (protein phosphatase 2, regulatory subunit B'', gamma): located in, EXP PMID:12167160; IEA; ISO
- Plaat1: is active in, IBA | located in, IDA PMID:10542256; IDA PMID:27623847; IEA; ISO
- Oscp1: is active in, IBA | located in, IDA PMID:18324622; IEA; ISO
- Wdr11: is active in, IBA | located in, EXP PMID:29263200; IEA; ISO PMID:20887964
- Styx: is active in, IBA | located in, IDA PMID:11842224; IEA; ISO
- Rpl41: located in, IDA PMID:36517592; NAS PMID:36517592; IEA; ISO
- Eef2 (eukaryotic translation elongation factor 2): located in, IDA PMID:12426392; ISS; IEA; ISO
- Cpeb4: is active in, IBA | located in, IDA PMID:20937770; ISS; IEA; ISO
- Tle1: located in, EXP PMID:12359720; IEA
- Pak1: is active in, IBA | located in, IDA (part of CNS neuron (sensu Vertebrata)) PMID:12213441; IDA (part of epidermis) PMID:12950086; ISS; IEA; 1 more
- Tsc22d1: located in, EXP PMID:1587811; IDA (part of mammary gland) PMID:19745830; ISS; IEA; 1 more
- Tug1: located in, IDA PMID:27760051; IDA PMID:32894169; IEA
- Cst7: located in, IDA PMID:28251676
- Ankra2: located in, IGI with Camk1 PMID:16236793; IGI with UniProtKB:Q9UQL6 PMID:16236793
- Spp1: located in, IDA (part of epithelial cell; part of pancreas) PMID:16518820
- Ikbkg: is active in, IBA; ISO | located in, IDA PMID:14654787; ISS; IEA; ISO
- Rpl13: located in, IDA PMID:36517592; NAS PMID:36517592; IEA; ISO
- Rufy1: is active in, IBA | located in, IDA PMID:11172003
- Rpl37a: located in, IDA PMID:36517592; NAS PMID:36517592; IEA; ISO
- Hnrnpa2b1: located in, EXP PMID:31320558; ISS; IEA; ISO
- Sh3gl3: located in, IDA PMID:15978591; IEA; ISS; ISO
- Btbd10: is active in, IBA | located in, IDA PMID:18160256; IEA
- Bid: located in, EXP PMID:9873064; IDA PMID:9873064; IEA; ISO
- Foxo3: located in, IDA PMID:12857750; IDA PMID:14966295; IDA PMID:15383658; IDA PMID:23283301; 3 more
- Pik3r6: located in, EXP PMID:16476736; IEA
- Map2k7: located in, IDA PMID:9891090; IEA
- Rps9: located in, NAS PMID:25901680; EXP PMID:36517592; IEA; ISO
- Ctsc (cathepsin C): located in, IDA PMID:28251676
- Etnk1 (ethanolamine kinase 1): is active in, IBA; ISO | located in, ISS; IEA
- Smtnl1: located in, IDA PMID:20634291
- Stmn3: is active in, IBA | located in, IDA PMID:17135267
- Mylk3: is active in, IBA | located in, IDA PMID:18202317; IEA
- Kat2b: is active in, IEA; ISO | located in, ISO
- Mapk14: is active in, IBA | located in, IDA PMID:10601328; IDA PMID:15304486; IEA; ISO
- Cpeb1: is active in, IBA | located in, IDA PMID:20937770; IEA; ISO
- Dnajb13: located in, IDA (part of spermatid) PMID:18247331; IDA (part of spermatid) PMID:25233908
- Rock1: is active in, IBA | located in, EXP PMID:16741948; IEA; ISO
- Tssk2: located in, IDA PMID:18367677; IDA PMID:18495105; IEA
- Meioc: is active in, IBA | located in, IDA PMID:26742488; IDA PMID:28380054; IEA
- Disc1: located in, EXP PMID:14962739; IEA; ISO
- Pdcd6: located in, IDA PMID:17214967; IEA; ISO
- Apobec3: is active in, IBA; ISO | located in, IDA PMID:16527742; IEA; ISO
- Cep192: is active in, IBA | located in, IDA PMID:18207742
- Rbfox1: is active in, IBA | located in, IDA (part of Purkinje cell; part of cerebellum) PMID:22357600; IEA; ISO
- Ifit1: is active in, ISO | located in, IDA PMID:19856081; IEA; ISO
- Rnf7: is active in, ISO | located in, IDA PMID:10082581; ISS; IEA
- Gcn1: is active in, IMP PMID:32324833 | located in, IDA PMID:23447528; IEA
- Fkbp6: is active in, IBA | located in, IDA PMID:12764197; ISO
- Cabyr: is active in, IBA | located in, IDA PMID:20731842; IEA; ISO
- Rpl6 (ribosomal protein L6): located in, IDA PMID:36517592; NAS PMID:36517592; IEA; ISO PMID:11707324
- Spmip6: located in, IDA (part of spermatid; part of testis) PMID:18163442; IDA PMID:31504408; IEA; ISO
- Ubxn1: is active in, IBA | located in, EXP PMID:15944415; IEA; ISO
- Drg1: is active in, IBA | located in, EXP PMID:1280421; IEA; ISO
- Zfyve27: located in, IDA PMID:17082457; IEA
- Atg3: is active in, IEA; ISO | located in, ISS; IEA
- Rpl5: located in, IDA PMID:36517592; NAS PMID:36517592; ISS; IEA; 1 more
- Eef1e1: is active in, IBA | located in, IDA PMID:15680327; IEA
- Ddah2: located in, EXP PMID:33850055; IEA; ISO
- Intu: is active in, IBA | located in, IDA PMID:20067783; IEA
- Col2a1: located in, IDA (part of chondrocyte) PMID:12799063; IDA (part of chondrocyte) PMID:14614991
- Tph1: located in, IDA PMID:23500099
- Mapk6: is active in, IBA | located in, IDA PMID:15538386; IDA PMID:15577943; IEA
- Cavin4: is active in, IBA | located in, IDA (part of cardiac muscle cell) PMID:18332105; IEA; ISO PMID:18332105
- Arhgap33: located in, IDA PMID:12773384; IEA
- Fbxl12: located in, IDA PMID:10531037; IEA
- Dnajb11: located in, IDA PMID:11584023; ISO
- Pfn1: is active in, IBA | located in, IDA PMID:11274401; IEA; ISO
- Zbed4: located in, IDA (part of retina) PMID:21850176; ISS; IEA; ISO
- Prss44: located in, IDA PMID:23536369; IEA
- Rc3h1: located in, IDA PMID:15917799
- Kif5c: is active in, IBA | located in, IDA PMID:16018997
- Akap9: located in, IDA PMID:12036294; IEA; ISO
- Palm (paralemmin): located in, IDA (part of neuroblast (sensu Vertebrata)) PMID:9813098
- Zmynd10 (zinc finger, MYND domain containing 10): is active in, IBA | located in, IDA (part of spermatid) PMID:29916806; IDA (part of sperm) PMID:29916806; ISS; IEA; 1 more
- Kank3: is active in, IBA | located in, ISO PMID:17996375
- Kif5a: is active in, IBA | located in, IDA PMID:16018997
- Nr1h3: located in, IDA PMID:27383786; IEA
- Pcbp1: is active in, IBA | located in, IDA (part of neuron) PMID:16979592; ISS; IEA; ISO
- Farp2: located in, IEA; ISO PMID:12351724
- Ift27: is active in, IPI with Lztfl1 PMID:34023333 | located in, IDA PMID:28964737; IDA PMID:34023333; IEA
- Ehd3: is active in, IBA | located in, IDA PMID:17251388
- Desi1: located in, EXP PMID:22370726; IEA; ISO
- Fbxw15: is active in, IBA | located in, IDA PMID:18094359; IEA
- Cfap221: located in, EXP PMID:18039845; IDA PMID:29690537; IEA
- Cyfip2: located in, ISS; IEA; ISO; ISO PMID:11438699
- Kcnip3: located in, EXP PMID:22311982; IEA; ISO
- Chtf18: located in, IDA (part of spermatogonium) PMID:18250106; IDA (part of oocyte) PMID:18250106
- Tro (trophinin): located in, IDA PMID:11590179; IEA
- Dcp1a: located in, IEA; ISO; ISA PMID:11836524
- Arhgap35: located in, IDA PMID:11044403; IEA; ISO
- Nanos1: located in, ISS; IEA; ISO; ISO PMID:12690449
- Ro60: located in, IDA (part of embryonic stem cell) PMID:14680639; ISS; IEA; ISO
- Ndn (necdin, MAGE family member): located in, IDA (part of neuron; part of hypothalamus) PMID:10965153; IDA PMID:14593116; IDA (part of kidney collecting duct cell) PMID:24349431; IEA
- Adat3: is active in, IBA | located in, EXP PMID:40120092; IEA; ISO
- Zmynd15: located in, IDA (part of spermatid) PMID:20675388; IEA
- Spz1: located in, EXP PMID:15226296; IEA
- Znrf1 (zinc and ring finger 1): is active in, IBA; IEA; ISO | located in, ISO
- Ptgs1 (prostaglandin-endoperoxide synthase 1): is active in, IBA | located in, IDA (part of epidermal cell; part of ductus deferens) PMID:12021206; IDA (part of astrocyte; part of retina) PMID:12355421; IDA (part of microglial cell; part of retina) PMID:12355421; IDA (part of eye photoreceptor cell; part of retina) PMID:12355421; 5 more
- Hpn: located in, ISS
- Spata4: located in, IDA (part of testis) PMID:17662146
- Pkd2: located in, IDA PMID:10770959; IEA; ISO
- Tgfb1: located in, IDA (part of ameloblast) PMID:31336344; ISS; IEA; ISO
- Csnk2a2: located in, EXP PMID:28355567; IEA
- Mif4gd: located in, NAS PMID:23286197; IEA
- Lonp2: located in, IDA PMID:17931718; IEA
- Mettl23: is active in, IBA | located in, IDA PMID:28930672; IEA; ISO
- Rps11: located in, NAS PMID:25901680; EXP PMID:36517592; IEA; ISO
- Rplp1: located in, IDA PMID:36517592; NAS PMID:36517592
- Pidd1 (p53 induced death domain protein 1): located in, IDA PMID:16183742; ISS; IEA; ISO
- Ndrg3: is active in, IBA | located in, IEA; ISO; ISS PMID:11936845
- Hey1: located in, IDA PMID:21290414
- Arl6ip1: located in, IDA PMID:10995579
- Sik3: is active in, IBA | located in, IDA (part of chondrocyte) PMID:22318228; IEA; ISO

GO term: cytoplasm
The contents of a cell excluding the plasma membrane and nucleus, but including other subcellular structures.
Identifier: GO:0005737
Parent terms: is a cellular anatomical structure; part of intracellular anatomical structure
Child terms with annotated genes: cytoplasmic ubiquitin ligase complex (18); protein phosphatase type 1 complex (22); cytoplasmic exosome (RNase complex) (14); cytoplasmic cyclin-dependent protein kinase holoenzyme complex (2); phagophore assembly site (38); polkadots (2); mitochondrion (1989); vacuole (755); endoplasmic reticulum (2084); endoplasmic reticulum-Golgi intermediate compartment (117); Golgi apparatus (1604); cytosol (4562); eukaryotic translation initiation factor 2 complex (6); eukaryotic translation initiation factor 2B complex (5); eukaryotic translation initiation factor 3 complex (15); eukaryotic translation elongation factor 1 complex (3); nascent polypeptide-associated complex (3); cytoplasmic microtubule (132); neurofilament (13); cell cortex (367); acetolactate synthase complex (1); phosphorylase kinase complex (5); protein farnesyltransferase complex (2); Rab-protein geranylgeranyltransferase complex (4); phenylalanine-tRNA ligase complex (2); sulfate adenylyltransferase complex (ATP) (1); eukaryotic translation initiation factor 4F complex (10); sarcoplasm (101); glutamate-cysteine ligase complex (2); translation release factor complex (3); membrane coat (102); SNARE complex (48); SCAR complex (11); PAN complex (2); cytoplasmic vesicle (2322); N-terminal protein acetyltransferase complex (11); G-protein beta/gamma-subunit complex (2); mitochondrial cloud (1); Atg12-Atg5-Atg16 complex (6); proteasome storage granule (2); methylosome (14); pICln-Sm protein complex (6); SMN-Sm protein complex (17); Scrib-APC-beta-catenin complex (3); keratohyalin granule (4); cytoplasmic ribonucleoprotein granule (275); UFD1-NPL4 complex (2); microbody (158); glycogen granule (8); RAVE complex (3); contractile muscle fiber (268); multi-eIF complex (2); translation initiation ternary complex (1); tricarboxylic acid cycle heteromeric enzyme complex (13); electron transfer flavoprotein complex (3); perinuclear region of cytoplasm (907); signal recognition particle (23); Ski complex (3); germ plasm (26); yolk (1)
